Slc28a3
Mus musculus, miEAA, miRTarBase mature

microRNAs (21):
- mmu-miR-1195
- mmu-miR-1199-5p
- mmu-miR-1946a
- mmu-miR-297b-3p
- mmu-miR-298-5p
- mmu-miR-3089-5p
- mmu-miR-363-5p
- mmu-miR-466a-3p
- mmu-miR-466d-3p
- mmu-miR-466e-3p
- mmu-miR-466f-3p
- mmu-miR-466n-3p
- mmu-miR-467f
- mmu-miR-467g
- mmu-miR-5098
- mmu-miR-511-3p
- mmu-miR-5135
- mmu-miR-546
- mmu-miR-669m-3p
- mmu-miR-709
- mmu-miR-876-5p
